Highly expressed in Retinal pigment epithelial cell fetal
Mus musculus, miEAA, Cellular miRNAome Highly expressed mature

microRNAs (8):
- mmu-miR-125b-5p
- mmu-miR-27a-3p
- mmu-miR-143-3p
- mmu-miR-148a-3p
- mmu-miR-335-5p
- mmu-miR-26a-5p
- mmu-miR-21a-5p
- mmu-miR-204-5p
